Ly6chi-rm, Liver
Mus musculus, singleCellBase

Papers: Niche-Specific Reprogramming of Epigenetic Landscapes Drives Myeloid Cell Diversity in Nonalcoholic Steatohepatitis
Tissue: Liver

Markers, PMID 32362324 (20):
- Ccl9 (C-C motif chemokine ligand 9)
- Ccr2 (C-C motif chemokine receptor 2)
- Chil3 (chitinase-like 3)
- Coro1a (coronin, actin binding protein 1A)
- Emb (embigin)
- F10 (coagulation factor X)
- F13a1 (coagulation factor XIII, A1 subunit)
- Fn1 (fibronectin 1)
- Hp (haptoglobin)
- Ifitm6 (interferon induced transmembrane protein 6)
- Ly6c2 (lymphocyte antigen 6 family memberC2)
- Lyz2 (lysozyme 2)
- Mcemp1 (mast cell expressed membrane protein 1)
- Ms4a4c (membrane-spanning 4-domains, subfamily A, member 4C)
- Ms4a6b (membrane-spanning 4-domains, subfamily A, member 6B)
- Plac8 (placenta-specific 8)
- S100a4 (S100 calcium binding protein A4)
- S100a6 (S100 calcium binding protein A6 (calcyclin))
- Sirpb1c (signal-regulatory protein beta 1C)
- Sirpd (signal regulatory protein delta)
